Organism: Homo sapiens
Source: ChEA3 tissue library, colon
Content: genes co-expressed with the factor in samples of this tissue

Co-expressed genes (300):
AC012354.8 CTD-2557P19.4 RP11-451O13.1 DEFA9P RP11-960H2.1 AC018880.1 RP11-140I16.2 DEFB123 RP11-552J9.9 AC009541.1 FTLP19 OR10B1P SRIP3 OR4N5 OR4P1P PRELID3BP5 RP1-102G20.4 AC068538.2 AC013467.1 MICOS10P2 OR4K15 BOLA3P2 RP11-145A3.4 C1QBPP1 CSNK1A1P3
OR2T33 AC136352.2 OR56A4 RP13-13A3.1 OR4A21P SNRPGP10 TUBB8P10 FHP1 DAP3P1 AC144838.3 TUBAP1 RP11-1110J8.1 CIR1P1 MAN1A2P1 RP11-744H18.1 CYP2T3P RP11-90D4.4 RP11-294C11.8 FSCB SFTPC RP11-780M14.1 SEC11B ATP1B3P1 MIOXP1 RP11-583F24.5
RPS20P21 WBP1LP1 KHDC1P1 IGHV1OR15-6 AL161905.1 RP11-101E19.8 IGKV1D-22 RP11-231I13.2 TRBV11-3 CTD-2528L19.3 CH17-60O17.4 TPT1P1 ZNF859P GABRG1 OR6K1P DASS-161H22.6 AC092646.1 OR7E125P CCT4P2 CTC-523E23.10 CTC-493P15.2 RP11-347H15.5 NPM1P17 AC092638.1 HSPE1P2
RP11-27M5.1 RP4-801G22.2 RP4-796I17.5 RPL12P6 ZNF603P AK4P6 AC019185.2 ABCG4 RP11-554D14.4 TRBV11-1 RP11-374M1.10 TAS2R5 RP4-725G10.3 HNRNPA1P1 RPL17P43 RP11-211N8.6 RP11-262D11.2 RP11-248J23.7 SPO11 FTLP8 CH17-128G5.1 FKBP4P6 OR2AT1P RP11-351I21.6 IGLV11-55
RP11-56M3.1 LONRF2P2 RPL31P58 VDAC1P2 NHP2P2 CH17-262O2.1 RP11-588L15.1 GGT2P ZNF214 HSPE1P8 TRDV1 RP11-486O13.5 RP11-521A24.1 NHLRC1 COX5BP6 CIAO2AP2 AC016734.2 PHOX2A CLPS OPN4 RP11-293A21.2 NEK2P4 ZNF729 RP11-104C4.6 FMO6P
TMEFF2 MEP1AP4 RPS15AP24 TPM3P2 KLKP1 RP11-266L9.4 RP11-201K10.3 RP1-144F13.4 AC007908.1 WFDC6 SCGB3A1 IPMKP1 CTD-2315A10.2 MTCO1P46 AADACL3 RP11-548K12.1 OR7E59P IGHV1-68 NPAP1P4 BMPR1AP1 PIH1D2 GGTLC2 KRTAP13-2 AC105052.1 CNGB3
CLK2P1 GGT4P AC007389.2 AC007790.4 RSL24D1P9 VTI1BP1 ZAR1 PABPN1L SERBP1P6 DAP3P2 RP11-384B12.2 OR7E55P RP11-54F2.1 IL13 KRT18P2 ZNF613 SUB1P1 AC087163.2 PIERCE2 FTLP15 RP11-257K9.8 WDR88 ADH5P4 AP000705.8 KRT18P45
RPL7P29 RBPJP6 RP11-812E19.9 CSNK1A1L IGHVII-26-2 ST13P10 CCKAR FO538757.2 HNRNPA1P13 PPIAP13 RP11-312J18.5 SERPINH1P1 AL138479.3 HNRNPA1P37 CTD-2290C23.2 CMTM5 RPS3AP4 C3orf49 UBQLN3 HDGFP1 RP11-570P14.1 RPL19P21 KRT2 RP11-19G24.1 LYZL1
SFTPA1 RP11-309P22.1 FNDC9 RP11-325P15.2 TIMCCP1 RPS2P55 KRT35 FNDC8 RP11-637O19.3 ATP5PBP6 PSMC1P9 PRDX3P4 SPANXB1 CEBPE OR7E12P HMGCLL1 IGKV2D-23 RP11-112N19.2 CARM1LP RP11-20O24.4 ADH5P3 RPS26P47 VTI1BP2 RP11-436H11.1 OVCH1
RPS6P25 AC021876.4 HNRNPCP8 AC022210.2 ADAD2 RP11-553E24.1 NAA11 ZSCAN9 PCOTH RP11-410C4.1 ANKRD35 KRT16P6 BORCS7-ASMT AC009948.7 IGSF11 NPAS1 RPL10L RPS24P17 RP11-360O19.5 ANAPC1P1 AC008694.2 AP000295.9 BGLAP AK4P1 TERF1P3
RP11-557C9.1 RP11-554D14.2 G6PC2 HNRNPA1P50 RP11-468E2.6 RPS15AP11 RP11-324J13.1 SEPTIN4 SDCBPP1 RP11-1109M24.14 KRT18P8 C10orf90 RPL23AP59 RPL10P3 KRT18P54 IGHV3-76 SMARCE1P6 DRC5 TXNP5 ST13P5 RPL21P42 DNAJC8P1 CTAGE11P PARD6A RPS3AP22
RPL5P4 HSPE1P7 ERMARD HMGB1P41 AC004951.5 USP29 POLR3B INSC POM121L1P RP11-1180F24.1 PRPF38AP1 HMGN2P7 HNRNPA1P51 RPS24P8 DPPA2 AC090505.5 RPL7P10 RP11-6K23.1 RPS12P26 MAG RP11-574M7.2 C2orf80 HNRNPA1P28 RP11-170L3.7 GRIP1

Transcription factor: DUX4 (double homeobox 4)
